Organism: Homo sapiens
Source: MSigDB 2026.2.Hs, Human Phenotype Ontology

Members (7):
- MRPS28 (mitochondrial ribosomal protein S28)
- ARSL (arylsulfatase L)
- FLNA (filamin A)
- BMPR1B (bone morphogenetic protein receptor type 1B)
- SRCAP (Snf2 related CREBBP activator protein)
- GDF5 (growth differentiation factor 5)
- TRPS1 (transcriptional repressor GATA binding 1)

Set: HP_ABNORMALITY_OF_THE_EPIPHYSES_OF_THE_DISTAL_PHALANX_OF_FINGER
Abnormality of the epiphyses of the distal phalanx of finger. Any anomaly of distal epiphysis of phalanx of finger. [https://orcid.org/0000-0002-0736-9199]
Exact source: HP:0010243
